# CYBRD1

Organism: Homo sapiens
Source: miEAA, NPInter mature

microRNAs (15):
hsa-miR-1229-3p, hsa-miR-124-3p, hsa-miR-1279, hsa-miR-138-1-3p, hsa-miR-139-3p, hsa-miR-195-3p, hsa-miR-301a-3p, hsa-miR-325, hsa-miR-338-3p, hsa-miR-409-3p, hsa-miR-411-3p, hsa-miR-495-3p, hsa-miR-589-3p, hsa-miR-606, hsa-miR-802
